# Mesenchymal cell, Peripheral blood

Organism: Homo sapiens
Source: CellMarker 2.0
Tissue: Peripheral blood
Condition: normal

Marker genes (1):
- vimentin: experiment (PMID 34513308)

Cell Ontology: CL:0008019
Papers: Exosomal linc-ROR mediates crosstalk between cancer cells and adipocytes to promote tumor growth in pancreatic cancer. Molecular therapy. Nucleic acids 2021 (PMID 34513308)
